Organism: Rattus norvegicus
Source: Gene Ontology annotations
Aspect: molecular function
Evidence codes: IBA biological aspect of ancestor; IEA electronic annotation; ISO sequence orthology; ISS sequence or structural similarity

Genes annotated directly (3):
- AABR07021955.1: enables, IEA
- Lbr (lamin B receptor): enables, IEA; ISS; IBA; ISO
- Tm7sf2 (transmembrane 7 superfamily member 2): enables, IEA; ISO

GO term: Delta14-sterol reductase activity
Catalysis of the reaction: NADP+ + 4,4-dimethyl-5-alpha-cholesta-8,24-dien-3-beta-ol = NADPH + H+ + 4,4-dimethyl-5-alpha-cholesta-8,14,24-trien-3-beta-ol.
Identifier: GO:0050613
Synonyms: C-14 sterol reductase activity; D14-sterol reductase activity; sterol C-14 reductase activity
Parent terms: is a oxidoreductase activity, acting on the CH-CH group of donors, NAD or NADP as acceptor
